Set: lymphoid progenitor cell differentiation
Species: Homo sapiens
Database: Harmonizome dataset GO Biological Process Annotations 2025
Description: The process in which a precursor cell type acquires the specialized features of a lymphoid progenitor cell. Lymphoid progenitor cells include progenitor cells for any of the lymphoid lineages. (Gene Ontology, GO_0002320)
Link: http://amigo.geneontology.org/amigo/term/GO:0002320
Set type: biological process
Association: gene-biological process associations from curated gene annotations
Measurement: association by literature curation

Genes (7):
BATF, BMP4, FLT3, LIG4, SHH, SOX4, SPI1
